microRNA set: regulation of metaphase plate congression (GO:0090235)
Species: Mus musculus
Database: miEAA, GO Annotations indirect mature

microRNAs (4):
mmu-miR-204-5p, mmu-miR-211-5p, mmu-miR-3093-5p, mmu-miR-343
